# icilin

Organism: Homo sapiens
Source: Probes & Drugs

Targets (15):
- NFKB1 (nuclear factor kappa B subunit 1): biochemical pActivity 4.55
- LMNA (lamin A/C): biochemical pActivity 5.2
- CYP1A2 (cytochrome P450 family 1 subfamily A member 2): biochemical pActivity 4.5
- TDP1 (tyrosyl-DNA phosphodiesterase 1): biochemical pActivity 7.3
- HPGD (15-hydroxyprostaglandin dehydrogenase): biochemical pActivity 4.53
- CYP2C19 (cytochrome P450 family 2 subfamily C member 19): biochemical pActivity 5.2
- MAPT (microtubule associated protein tau): biochemical pActivity 4.8
- TSHR (thyroid stimulating hormone receptor): biochemical pActivity 5.4
- CYP2D6 (cytochrome P450 family 2 subfamily D member 6 (gene/pseudogene)): biochemical pActivity 4.7
- TRPA1 (transient receptor potential cation channel subfamily A member 1): agonist; cellular pActivity 4.0
- ALDH1A1 (aldehyde dehydrogenase 1 family member A1): biochemical pActivity 4.6
- FTL (ferritin light chain): biochemical pActivity 4.45
- TGR: biochemical pActivity 4.35
- CYP2C9 (cytochrome P450 family 2 subfamily C member 9): biochemical pActivity 6.0
- TRPM8 (transient receptor potential cation channel subfamily M member 8): activator, agonist; biochemical pActivity 7.22; cellular pActivity 6.52
